Organism: Homo sapiens
Source: Harmonizome dataset GAD Gene-Disease Associations
Set type: disease
Association: gene-disease associations curated from genetic association studies
Measurement: genetic association by data aggregation from genome-wide association and other genetic association studies

Genes (17):
AKR1C3 GSTM3 CYP3A4 NOS2 CYP19A1 ADRA1A CYP3A5 KLK3 IL1RN GSTT1 HSD3B1 SRD5A2 IL4 AR CYP17A1 GSTM1 SRD5A1

Gene list: prostatic hyperplasia
